Gene group: Lysozymes, g-type (LYG)
Species: Homo sapiens
Database: HGNC gene groups
Description: References: PMID:12574869.
Identifier: HGNC group 1173
Parent terms: subgroup of Lysozymes (LY)

Members (2):
- LYG1 (lysozyme g1)
- LYG2 (lysozyme g2)
